# hemiplegia

Organism: Homo sapiens
Source: Harmonizome dataset GeneRIF Biological Term Annotations
Set type: biological term
Association: gene-biological term associations from literature-supported statements describing functions of genes
Measurement: association by literature curation

Genes (8):
ATP1A2, ATP1A3, CACNA1A, CALCA, MMP9, SLC1A3, SLC2A1, TAC1
